mulibrey nanism
Xenopus tropicalis, Alliance of Genome Resources disease annotations

A syndrome that is characterized by global growth retardation of the muscle, liver, brain and eyes as well as constrictive pericarditis and has material basis in mutations in the TRIM37 gene.

Identifier: DOID:0050436
Synonyms: MUL; mulibrey growth disorder; mulibrey nanism syndrome; muscle liver brain eye nanism; Perheentupa syndrome; pericardial constriction and growth failure
Parent terms: is a autosomal recessive disease; is a syndrome; is a Dwarfism
Evidence codes: IEA electronic annotation

Associated genes (1):
- trim37 (tripartite motif containing 37): implicated via orthology, IEA based on TRIM37 (Hsa), Trim37 (Mmu)
